molecular condensate scaffold activity (GO:0140693)
Rattus norvegicus, miEAA, GO Annotations indirect mature

microRNAs (1):
- rno-miR-132-3p
